translational elongation
Nakaseomyces glabratus CBS 138, Gene Ontology annotations

The successive addition of amino acid residues to a nascent polypeptide chain during protein biosynthesis.

Identifier: GO:0006414
Synonyms: translation elongation
Parent terms: is a macromolecule biosynthetic process; part of translation
Child terms with annotated genes: cytoplasmic translational elongation (211); mitochondrial translational elongation (23)
Aspect: biological process
Evidence codes: IEA electronic annotation

Genes annotated directly (2):
- CAGL0F01529g: acts upstream of or within, IEA
- CAGL0G09581g: acts upstream of or within, IEA

Further genes annotated to more specific terms (234):
tY(GUA)6, tV(CAC)1, tV(AAC)6, tM(CAU)7, tM(CAU)5, tA(AGC)2, tR(ACG)1, tG(GCC)5, tV(AAC)3, tK(CUU)8, tV(UAC)2, tF(GAA)3, tG(GCC)1, tS(GCU)4mt, tT(AGU)4, tM(CAU)4, tD(GUC)3, tI(AAU)1, tR(UCU)9, tA(UGC)3, tI(AAU)3, tM(CAU)8mt, tC(GCA)4mt, tS(CGA)1, tE(CUC)1,
tQ(UUG)3, tV(AAC)5, tM(CAU)9mt, tK(UUU)1, tP(UGG)7, tL(UAA)2, tW(UCA)1mt, tT(AGU)7, tQ(UUG)5, tN(GUU)10mt, tC(GCA)1, tL(UAG)4, tG(CCC)1, tR(UCU)3, tD(GUC)6, tQ(UUG)4, tA(UGC)5, tA(AGC)7, tI(AAU)8, tR(UCU)1, tY(GUA)2, tH(GUG)3, tS(GCU)1, tN(GUU)3, tL(UAA)4mt,
tT(UGU)4mt, tL(CAA)4, tG(GCC)8, tE(UUC)8, tE(UUC)6, tK(CUU)7, tL(GAG)1, tE(CUC)3, tK(CUU)2, tT(UGU)3, tP(UGG)2, tR(ACG)3, tI(AAU)6, tV(AAC)10, tQ(CUG)2, tH(GUG)6, tT(UGU)2, tI(AAU)9, tG(GCC)12, tW(CCA)5, tD(GUC)4, tK(CUU)3, tS(AGA)4, tN(GUU)7, tE(UUC)1,
tD(GUC)9, tK(CUU)10, tP(UGG)8mt, tK(UUU)4mt, tL(CAA)8, tD(GUC)7, tG(GCC)2, tD(GUC)2, tG(GCC)3, tT(AGU)2, tA(AGC)3, tW(CCA)1, tV(UAC)1, tF(GAA)7mt, tV(AAC)2, tR(ACG)2, tH(GUG)7mt, tV(AAC)9, tL(UAA)1, tI(AAU)2, CAGL0L12760g, tN(GUU)1, tL(UAG)3, CAGL0A03168g, tT(AGU)1,
tF(GAA)5, tV(AAC)4, tL(CAA)6, tT(AGU)5, tY(GUA)7mt, tY(GUA)5, tQ(UUG)6, tN(GUU)8, tI(AAU)7, tD(GUC)8, tA(AGC)10, tL(CAA)5, TEF1, tH(GUG)2, tV(UAC)3mt, tL(CAA)7, tS(UGA)3mt, tP(UGG)3, tR(CCG)1, tR(UCU)4, tT(AGU)9, tL(CAA)2, tH(GUG)4, tM(CAU)6, tK(CUU)6,
tV(AAC)1, tR(UCU)8, tG(GCC)10, tG(GCC)4, tR(UCU)2, tL(CAA)1, tE(UUC)3, tQ(UUG)7mt, tE(UUC)4, tS(AGA)7, tD(GUC)10mt, tA(AGC)5, tT(CGU)1, tR(UCU)10mt, tT(AGU)3, tV(AAC)7, tW(CCA)2, tY(GUA)1, tG(UCC)3mt, tM(CAU)3, tM(CAU)2, tK(UUU)3, tP(AGG)1, tI(UAU)1, tN(GUU)6,
tE(UUC)9, tL(CAA)3, tS(GCU)3, tK(CUU)5, tV(AAC)8, tD(GUC)5, tE(UUC)7, tH(GUG)1, tF(GAA)1, tN(GUU)5, tS(UGA)2, tE(UUC)5, tH(GUG)5, tA(AGC)6, tR(CCU)1, tT(UAG)1mt, tD(GUC)1, tF(GAA)4, tQ(UUG)1, tS(AGA)1, tS(AGA)5, tE(UUC)10mt, tK(CUU)12, tK(UUU)2, tT(AGU)6,
tR(ACG)4, tP(UGG)1, tP(UGG)6, tQ(CUG)1, tI(GAU)1mt, tF(GAA)6, tN(GUU)2, tG(GCC)6, tI(UAU)2, tT(UGU)1, tA(AGC)9, tR(UCU)7, tS(UGA)1, tP(UGG)4, tY(GUA)3, tK(CUU)1, tS(GCU)2, tK(CUU)9, tG(UCC)1, tM(CAU)1, tP(UGG)5, CAGL0K07832g, tW(CCA)3, tL(UAG)1, tF(GAA)2,
tL(UAA)3, tW(CCA)4, tI(AAU)5, tK(CUU)4, tE(CUC)2, tI(AAU)4, tR(UCU)6, tC(GCA)3, tL(UAG)2, tS(AGA)6, tG(GCC)11, tA(UGC)6mt, tS(AGA)9, tA(AGC)8, tK(CUU)11, tG(GCC)9, tA(UGC)1, tS(AGA)2, tQ(UUG)2, tG(UCC)2, tA(AGC)4, tN(GUU)4, tS(AGA)3, tA(AGC)1, tY(GUA)4,
tA(UGC)4, tN(GUU)9, tT(AGU)8, tC(GCA)2, tG(GCC)7, tE(UUC)2, tA(UGC)2, tR(UCU)5, tS(AGA)8
